Sarcoptes scabiei: curated Gene Ontology annotations
Source: UniProt-GOA
Evidence codes: IDA direct assay; IMP mutant phenotype

extracellular region (cellular component, GO:0005576)
- SSS_2110 (Complement inhibitor S-D1): located in, IDA PMID:19494305; located in, IDA PMID:17038694
- SSS_2327 (Serpin SMSB4): located in, IDA PMID:22792350
- Q6VPT6 (Complement inhibitor S-I1): located in, IDA PMID:19494305; located in, IDA PMID:17038694
- QR98_0019930 (Serpin SMSB3): located in, IDA PMID:22792350

modulation of process of another organism (biological process, GO:0035821)
- SSS_2110: involved in, IDA PMID:19494305; involved in, IMP PMID:24854034
- SSS_2327: involved in, IDA PMID:22792350
- Q6VPT6: involved in, IDA PMID:19494305; involved in, IMP PMID:24854034
- QR98_0019930: involved in, IDA PMID:22792350

peptidase activity (molecular function, GO:0008233)
- SSS_2110: NOT enables, IDA PMID:19494305; NOT enables, IDA PMID:19427318
- Q6VPT6: NOT enables, IDA PMID:19494305; NOT enables, IDA PMID:19427318

protein sequestering activity (molecular function, GO:0140311)
- SSS_2110: enables, IDA PMID:24854034
- Q6VPT6: enables, IDA PMID:24854034
